Disease: developmental and epileptic encephalopathy 103
Species: Drosophila melanogaster
Database: Alliance of Genome Resources disease annotations
Description: A developmental and epileptic encephalopathy characterized by onset of various types of seizures in the first year of life that has material basis in heterozygous mutation in the KCNC2 gene on chromosome 12q21.
Identifier: DOID:0070389
Synonyms: DEE103; early infantile epileptic encephalopathy 103; KCNC2-RELATED DISORDER
Parent terms: is a autosomal dominant disease; is a developmental and epileptic encephalopathy
Evidence codes: IEA electronic annotation

Associated genes (2):
- Shaw (Shaker cognate w): implicated via orthology, IEA based on KCNC2 (Hsa)
- Shawl (Shaw-like): implicated via orthology, IEA based on KCNC2 (Hsa)
